sno(s)RNA-containing ribonucleoprotein complex
Macaca mulatta, Gene Ontology annotations

A ribonucleoprotein complex that contains an RNA molecule of the snoRNA family and associated proteins. Many are involved in a step of processing of rRNA molecules: cleavage, 2'-O-methylation, or pseudouridylation, but other RNA types can be targets as well. The majority fall into one of two classes, box C/D type or box H/ACA type, which are conserved across eukaryotes and archaea. Other members include the telomerase RNA and the ribonuclease MRP RNA.

Identifier: GO:0005732
Parent terms: is a ribonucleoprotein complex
Child terms with annotated genes: ribonuclease MRP complex (9); box H/ACA RNP complex (4); box C/D RNP complex (6)
Aspect: cellular component
Evidence codes: IBA biological aspect of ancestor; IEA electronic annotation

Genes annotated directly (5):
- LSM6 (LSM6 homolog, U6 small nuclear RNA and mRNA degradation associated): part of, IBA
- NAF1 (nuclear assembly factor 1 ribonucleoprotein): part of, IBA; IEA
- NOP58 (NOP58 ribonucleoprotein): part of, IEA
- NOP56 (NOP56 ribonucleoprotein): part of, IEA
- MPHOSPH10 (M-phase phosphoprotein 10): part of, IEA

Further genes annotated to more specific terms (17):
FBLL1 DKC1 NOP10 NHP2 FBL RPP25L SNU13 RPP40 RPP30 POP1 RPP38 POP7 RMP64 RRP9 GAR1 POP5 POP4
